signaling receptor activator activity (GO:0030546)
Homo sapiens, miEAA, GO Annotations indirect mature

microRNAs (111):
hsa-let-7a-2-3p hsa-let-7a-5p hsa-let-7d-5p hsa-let-7g-3p hsa-miR-101-3p hsa-miR-106a-5p hsa-miR-106b-5p hsa-miR-10a-5p hsa-miR-122-5p hsa-miR-1229-5p hsa-miR-1238-3p hsa-miR-1260b hsa-miR-1266-5p hsa-miR-1276 hsa-miR-1293 hsa-miR-130a-3p hsa-miR-144-3p hsa-miR-15a-5p hsa-miR-15b-5p hsa-miR-16-5p hsa-miR-17-5p hsa-miR-190a-3p hsa-miR-192-5p hsa-miR-195-5p hsa-miR-196a-5p
hsa-miR-197-5p hsa-miR-20a-5p hsa-miR-215-5p hsa-miR-222-3p hsa-miR-224-3p hsa-miR-297 hsa-miR-298 hsa-miR-302b-5p hsa-miR-302d-5p hsa-miR-3120-3p hsa-miR-3125 hsa-miR-3132 hsa-miR-320a-3p hsa-miR-320b hsa-miR-320c hsa-miR-328-3p hsa-miR-335-5p hsa-miR-3606-5p hsa-miR-3620-3p hsa-miR-363-5p hsa-miR-3646 hsa-miR-3662 hsa-miR-3664-3p hsa-miR-3672 hsa-miR-3688-3p
hsa-miR-3908 hsa-miR-3916 hsa-miR-3924 hsa-miR-423-3p hsa-miR-424-3p hsa-miR-424-5p hsa-miR-4311 hsa-miR-4433a-3p hsa-miR-4476 hsa-miR-4483 hsa-miR-4484 hsa-miR-4495 hsa-miR-4518 hsa-miR-455-3p hsa-miR-4698 hsa-miR-4709-3p hsa-miR-4768-3p hsa-miR-4786-5p hsa-miR-484 hsa-miR-490-5p hsa-miR-497-5p hsa-miR-500a-5p hsa-miR-5011-5p hsa-miR-5093 hsa-miR-520c-3p
hsa-miR-522-3p hsa-miR-532-3p hsa-miR-545-5p hsa-miR-548a-3p hsa-miR-548ad-3p hsa-miR-548ar-3p hsa-miR-548az-3p hsa-miR-548e-3p hsa-miR-548f-3p hsa-miR-551b-5p hsa-miR-5582-3p hsa-miR-5584-5p hsa-miR-567 hsa-miR-5696 hsa-miR-579-3p hsa-miR-583 hsa-miR-6073 hsa-miR-6502-3p hsa-miR-6504-3p hsa-miR-664b-3p hsa-miR-670-3p hsa-miR-6745 hsa-miR-6748-5p hsa-miR-6756-5p hsa-miR-6766-5p
hsa-miR-6769a-5p hsa-miR-6769b-5p hsa-miR-6780a-3p hsa-miR-6838-5p hsa-miR-6859-5p hsa-miR-6864-3p hsa-miR-6876-5p hsa-miR-6880-5p hsa-miR-6881-3p hsa-miR-7111-3p hsa-miR-944
